Set: positive regulation of lipid storage
Species: Homo sapiens
Database: Harmonizome dataset GO Biological Process Annotations 2025
Description: Any process that increases the rate, frequency or extent of lipid storage. Lipid storage is the accumulation and maintenance in cells or tissues of lipids, compounds soluble in organic solvents but insoluble or sparingly soluble in aqueous solvents. Lipid reserves can be accumulated during early developmental stages for mobilization and utilization at later stages of development. (Gene Ontology, GO_0010884)
Link: http://amigo.geneontology.org/amigo/term/GO:0010884
Set type: biological process
Association: gene-biological process associations from curated gene annotations
Measurement: association by literature curation

Genes (17):
- APOB (apolipoprotein B)
- APOC4 (apolipoprotein C4)
- C3 (complement C3)
- EHD1 (EH domain containing 1)
- HILPDA (hypoxia inducible lipid droplet associated)
- IKBKE (inhibitor of nuclear factor kappa B kinase subunit epsilon)
- LPL (lipoprotein lipase)
- MSR1 (macrophage scavenger receptor 1)
- NFKB1 (nuclear factor kappa B subunit 1)
- PLA2G10 (phospholipase A2 group X)
- PLIN2 (perilipin 2)
- PLIN3 (perilipin 3)
- PLIN5 (perilipin 5)
- SCARB1 (scavenger receptor class B member 1)
- SREBF2 (sterol regulatory element binding transcription factor 2)
- VSTM2A (V-set and transmembrane domain containing 2A)
- ZC3H12A (zinc finger CCCH-type containing 12A)
